GO term: cellular response to insulin-like growth factor stimulus
Species: Sus scrofa
Database: Gene Ontology annotations
Description: Any process that results in a change in state or activity of a cell (in terms of movement, secretion, enzyme production, gene expression, etc.) as a result of an insulin-like growth factor stimulus.
Identifier: GO:1990314
Synonyms: cellular response to insulin-like growth factor
Parent terms: is a cellular response to peptide hormone stimulus
Aspect: biological process
Evidence codes: IEA electronic annotation

Genes annotated directly (2):
- SLC25A33 (solute carrier family 25 member 33): involved in, IEA
- SYAP1 (synapse associated protein 1): involved in, IEA
